# ubiquitin-protein transferase activity

Organism: Pseudomonas aeruginosa PAO1
Source: Gene Ontology annotations
Aspect: molecular function
Evidence codes: IEA electronic annotation

Catalysis of the transfer of ubiquitin from one protein to another via the reaction X-Ub + Y = Y-Ub + X, where both X-Ub and Y-Ub are covalent linkages.

Genes annotated directly (1):
- PA4368 (hypothetical protein): enables, IEA

Identifier: GO:0004842
Parent terms: is a ubiquitin-like protein transferase activity
Child terms with annotated genes: ubiquitin protein ligase activity (1)
